Organism: Canis lupus familiaris
Source: Gene Ontology annotations
Aspect: biological process
Evidence codes: IBA biological aspect of ancestor

Genes annotated directly (3):
- ZDHHC20 (zinc finger DHHC-type palmitoyltransferase 20): involved in, IBA
- ZDHHC2 (zDHHC palmitoyltransferase 2): involved in, IBA
- A0A8I3RV54: involved in, IBA

Further genes annotated to more specific terms (15):
ATP6AP1 ATP6V1B2 ATP6V1G1 ATP6V1A ATP6V1G2 A0A8I3N6N7 ATP6AP2 ATP6V1F ATP6V1D ATP6V0D1 ATP6V0A4 ATP6V0C ATP6V1H ATP6V1G3 A0A8I3PF02

GO term: synaptic vesicle maturation
Steps required to form an initiated synaptic vesicle into a fully formed and transmissible synaptic vesicle.
Identifier: GO:0016188
Parent terms: is a vesicle organization; is a developmental maturation
Child terms with annotated genes: synaptic vesicle lumen acidification (15)
